Organism: Homo sapiens
Source: Enrichr library Orphanet Augmented 2021
Set type: genes associated with a disease
Resource: http://www.orphadata.org/

Genes (101):
PSMD4, NDUFB8, HTRA2, MRPL28, MRPL40, AP2S1, TUFM, SF3B5, ERAL1, ANAPC11, CIAO2B, SNU13, ELP6, PEF1, MRPL15, PARK7, TIMM10, ATP5MF, HSD17B10, RANGRF, UQCR10, UQCRC1, NDUFA11, NOP10, PSMB1,
RTCB, SEC13, ZNF593, IFI27L1, BABAM1, PSMB3, MRPS18A, POLR2L, MRPL55, SNRPC, PSMA1, MRPL54, MEA1, NDUFB7, CUTA, TRAPPC3, UQCRH, NDUFA13, RNF5, UROD, NDUFS5, HAX1, MRPL37, EIF3I, TMEM256,
MRPL2, MRPL18, GSS, STOML2, ATP5PF, NDUFS6, UBE2L3, MRPS15, MRPS7, TIMM23, ZC3HC1, CIAPIN1, IDH3B, GET3, ROMO1, PSMD13, SNRPD2, TMED1, VKORC1, DRG1, MRPL21, TOMM6, MRPL27, PSMB5, MRPL51,
TMEM14C, ATRAID, MRPL36, LAMTOR2, MRPS24, CUEDC2, SWI5, PSMD8, ATP5PO, PSMB7, NDUFB11, RNF181, MRPL14, SDHB, PSMB6, C19orf53, ELOB, GSTO1, TIMM13, COX6B1, DAD1, POLR2G, NDUFA8, PSMC3, PSMA7,
TMEM147

Set: Hepatoerythropoietic porphyria ORPHA:95159
